Neonatal adrenoleukodystrophy
Homo sapiens, Orphanet rare diseases and associated genes

A variant of intermediate severity of the PBD-Zellweger syndrome spectrum (PBD-ZSS) characterized by hypotonia, leukodystrophy, and vision and sensorineural hearing deficiencies. Phenotypic overlap is seen between NALD and infantile Refsum disease (IRD).

Identifier: ORPHA:44
Parent terms: is a Peroxisome biogenesis disorder; is a Peroxisomal disease with epilepsy; is a Syndromic genetic disorder with strabismus; is a Metabolic disease with cataract; is a Genetic chronic primary adrenal insufficiency; is a Syndromic disorder with strabismus

Associated genes (13):
- PEX1 (peroxisomal biogenesis factor 1): disease-causing germline mutation(s)
- PEX10 (peroxisomal biogenesis factor 10): disease-causing germline mutation(s)
- PEX11B (peroxisomal biogenesis factor 11 beta): disease-causing germline mutation(s)
- PEX12 (peroxisomal biogenesis factor 12): disease-causing germline mutation(s)
- PEX13 (peroxisomal biogenesis factor 13): disease-causing germline mutation(s)
- PEX14 (peroxisomal biogenesis factor 14): disease-causing germline mutation(s)
- PEX16 (peroxisomal biogenesis factor 16): disease-causing germline mutation(s)
- PEX19 (peroxisomal biogenesis factor 19): disease-causing germline mutation(s)
- PEX2 (peroxisomal biogenesis factor 2): disease-causing germline mutation(s)
- PEX26 (peroxisomal biogenesis factor 26): disease-causing germline mutation(s)
- PEX3 (peroxisomal biogenesis factor 3): disease-causing germline mutation(s)
- PEX5 (peroxisomal biogenesis factor 5): disease-causing germline mutation(s)
- PEX6 (peroxisomal biogenesis factor 6): disease-causing germline mutation(s)
